Organism: Aspergillus nidulans FGSC A4
Source: Gene Ontology annotations
Aspect: molecular function
Evidence codes: IBA biological aspect of ancestor; IEA electronic annotation

Genes annotated directly (1):
- ANIA_01480: enables, IBA; IEA

GO term: ureidoglycolate lyase activity
Catalysis of the reaction: (S)-ureidoglycolate = glyoxylate + urea.
Identifier: GO:0050385
Parent terms: is a amidine-lyase activity
